oxidoreductase activity, acting on the CH-NH2 group of donors
Danio rerio, Gene Ontology annotations

Catalysis of an oxidation-reduction (redox) reaction in which a CH-NH2 group acts as a hydrogen or electron donor and reduces a hydrogen or electron acceptor.

Identifier: GO:0016638
Parent terms: is a oxidoreductase activity
Child terms with annotated genes: oxidoreductase activity, acting on the CH-NH2 group of donors, NAD or NADP as acceptor (1); oxidoreductase activity, acting on the CH-NH2 group of donors, oxygen as acceptor (14); oxidoreductase activity, acting on the CH-NH2 group of donors, disulfide as acceptor (1)
Aspect: molecular function
Evidence codes: IEA electronic annotation

Genes annotated directly (1):
- pnpo (pyridoxamine 5'-phosphate oxidase): enables, IEA

Further genes annotated to more specific terms (15):
aoc2 aspdh ddo gldc il4i1 loxl2a loxl2b loxl3a loxl3b loxl4 loxl5a loxl5b maoa paox1 si:ch211-127i16.2
